# GOBP_UBIQUITIN_DEPENDENT_ENDOCYTOSIS

Organism: Homo sapiens
Source: MSigDB 2026.2.Hs, GO biological process

ubiquitin-dependent endocytosis

Members (8):
- CBL (Cbl proto-oncogene)
- EPS15 (epidermal growth factor receptor pathway substrate 15)
- IL10RA (interleukin 10 receptor subunit alpha)
- LRSAM1 (leucine rich repeat and sterile alpha motif containing 1)
- NEURL1B (neuralized E3 ubiquitin protein ligase 1B)
- NEURL3 (neuralized E3 ubiquitin protein ligase 3)
- TSG101 (tumor susceptibility 101)
- VPS28 (VPS28 subunit of ESCRT-I)

Exact source: GO:0070086
